# 432 min post first-cleavage Ce

Organism: Caenorhabditis elegans
Source: WormBase development annotations

The time period encompassing the 432nd minute post first cleavage at 20 Centigrade with respect to Sulston's lineage tree.

Genes expressed at this stage: WBPaper00040986 (56):
alr-1 ama-1 attf-4 C25D7.10 C50F7.5 cdc-5L ceh-16 ceh-21 ceh-41 ceh-43 ceh-6 cep-1 cnd-1 dhhc-10 die-1 dsl-1 egl-27 egl-5 elt-1 elt-6 eor-1 F21D5.9 fkh-4 gadr-1 ges-1
glp-1 lin-26 lin-39 lsy-27 mab-5 madf-10 mnm-2 moe-3 myrf-2 nfyb-1 nhr-171 nhr-23 nhr-25 nhr-49 nhr-68 nhr-69 pal-1 pgp-3 pha-4 R144.3 rad-54.L2 rbm-26 saeg-2 sdz-28 sup-37
swsn-7 tbx-8 tps-2 ttx-3 unc-130 zip-8

Identifier: WBls:0000543
Parent terms: is a occurrent; is a C. elegans life stage occurring during 1.5-fold embryo; part of 1.5-fold embryo Ce
